Organism: Mus musculus
Source: miEAA, GO Annotations indirect mature

microRNAs (2):
- mmu-miR-101a-3p
- mmu-miR-210-3p

microRNA set: T cell tolerance induction (GO:0002517)
